PMC7648688 F8
Homo sapiens, Enrichr library PFOCR Pathways 2023

Study: PMC7648688
Set type: genes read from a pathway figure of a published paper
Resource: https://pfocr.wikipathways.org/

Genes (35):
- VEGFA (vascular endothelial growth factor A)
- TLR4 (toll like receptor 4)
- PTGS2 (prostaglandin-endoperoxide synthase 2)
- MMP1A
- RAC1 (Rac family small GTPase 1)
- PLA2G2A (phospholipase A2 group IIA)
- MMP2 (matrix metallopeptidase 2)
- MMP9 (matrix metallopeptidase 9)
- MMP3 (matrix metallopeptidase 3)
- TNF (tumor necrosis factor)
- JUN (Jun proto-oncogene, AP-1 transcription factor subunit)
- F2R (coagulation factor II thrombin receptor)
- IL1B (interleukin 1 beta)
- MMP1 (matrix metallopeptidase 1)
- PIK3CA (phosphatidylinositol-4,5-bisphosphate 3-kinase catalytic subunit alpha)
- PLA2G1B (phospholipase A2 group IB)
- PPARA (peroxisome proliferator activated receptor alpha)
- PPARG (peroxisome proliferator activated receptor gamma)
- NFE2L2 (NFE2 like bZIP transcription factor 2)
- PTGS1 (prostaglandin-endoperoxide synthase 1)
- HIF1A (hypoxia inducible factor 1 subunit alpha)
- ACD (ACD shelterin complex subunit and telomerase recruitment factor)
- F3 (coagulation factor III, tissue factor)
- F2 (coagulation factor II, thrombin)
- FABP1 (fatty acid binding protein 1)
- NOS2 (nitric oxide synthase 2)
- SERPINE1 (serpin family E member 1)
- MAPK14 (mitogen-activated protein kinase 14)
- NOS3 (nitric oxide synthase 3)
- PRKCH (protein kinase C eta)
- NQO1 (NAD(P)H quinone dehydrogenase 1)
- MPO (myeloperoxidase)
- PIK3CG (phosphatidylinositol-4,5-bisphosphate 3-kinase catalytic subunit gamma)
- PLAT (plasminogen activator, tissue type)
- PTGES (prostaglandin E synthase)
